# H4K20me1_K562_hg19_1 (part 1 of 2)

Organism: Homo sapiens
Source: Harmonizome dataset ENCODE Histone Modification Site Profiles
Set type: histone modification site profile
Association: gene-histone modification site profile associations by modification of histone near gene in cell line
Measurement: histone DNA-binding by ChIP-seq

Genes (4041):
A4GALT, AAAS, AAGAB, AAMP, AARS1, AARSD1, AATF, ABCA2, ABCA7, ABCB6, ABCC1, ABCC4, ABCD3, ABCE1, ABCG2, ABCG5, ABCG8, ABHD11, ABHD13, ABHD16B, ABHD17A, ABHD17C, ABHD18, ABITRAM, ABL2,
ABRACL, ABRAXAS1, ABT1, ACADM, ACADSB, ACAP2, ACBD4, ACD, ACER2, ACHE, ACIN1, ACOT11, ACOT13, ACOT9, ACP7, ACR, ACSBG1, ACSF2, ACSL6, ACSS2, ACTA1, ACTG2, ACTL10, ACTL6A, ACTL6B,
ACTMAP, ACTN3, ACTR1A, ACTR5, ACTR6, ACY3, ADAM17, ADAM1A, ADAMTS7, ADARB2, ADCK5, ADD2, ADGRD1, ADGRD2, ADGRE5, ADGRF4, ADGRG2, ADH7, ADHFE1, ADIPOR2, ADISSP, ADORA2A, AEBP2, AFDN-DT, AFF3,
AFG3L1P, AFG3L2, AFTPH, AGAP7P, AGBL5, AGFG1, AGFG2, AGO3, AGPAT1, AHCTF1, AHI1, AHI1-DT, AHNAK, AHRR, AHSA1, AICDA, AIDA, AIP, AIRE, AK4, AKAIN1, AKAP12, AKAP17A, AKAP5, AKIRIN1,
AKR1A1, AKT1, AKTIP, ALAS1, ALDH2, ALDH9A1, ALDOA, ALG13, ALG9, ALKBH1, ALMS1, ALOXE3, ALPI, ALYREF, AMELX, AMZ1, ANAPC10, ANAPC11, ANAPC16, ANG, ANKHD1, ANKHD1-EIF4EBP3, ANKIB1, ANKLE1, ANKLE2,
ANKRA2, ANKRD13C, ANKRD13C-DT, ANKRD17, ANKRD29, ANKRD34C, ANKRD37, ANKRD42, ANKRD49, ANKRD52, ANKRD55, ANKRD6, ANKRD62P1-PARP4P3, ANKRD9, ANKS6, ANLN, ANO10, ANTKMT, ANXA2R, ANXA3, ANXA7, AOC2, AP1G1, AP2A1, AP2A2,
AP2S1, AP3B1, AP3B2, AP3M2, AP3S2, AP4S1, APAF1, APBA1, APBB3, APCDD1L, APEH, API5, APIP, APLP1, APMAP, APOB, APOE, APOOL, APPBP2, APPL1, APTX, AQP3, AQP6, AQP8, AQR,
ARF3, ARF6, ARFIP1, ARFIP2, ARFRP1, ARGFXP2, ARHGAP10, ARHGAP12, ARHGAP18, ARHGAP28, ARHGAP33, ARHGAP35, ARHGEF1, ARHGEF10L, ARHGEF18, ARHGEF28, ARHGEF3, ARIH2, ARIH2OS, ARL1, ARL11, ARL5A, ARL5B, ARL6IP1, ARL6IP6,
ARMC1, ARMC5, ARMC8, ARMCX2, ARMCX3, ARMH4, ARPC1A, ARPC2, ARX, ASAP1, ASB16-AS1, ASB3, ASB7, ASCC1, ASF1B, ASH2L, ASIC1, ASIC2, ASL, ASMT, ASPHD1, ASPM, ASTL, ASXL1, ASXL2,
ATAD1, ATAD5, ATF1, ATF4, ATF7IP2, ATG13, ATG2A, ATG2B, ATG4D, ATMIN, ATOSB, ATOX1, ATP13A1, ATP1A2, ATP1A3, ATP1B1, ATP2B3, ATP2C2, ATP5F1B, ATP5F1E, ATP5IF1, ATP5MC2, ATP5MG, ATP5MJ, ATP5PB,
ATP5PD, ATP6AP2, ATP6V0A1, ATP6V0A2, ATP6V1E1, ATP8A1, ATP8A2, ATPAF2, ATR, ATXN1, ATXN1L, ATXN7L3, AUP1, AURKAIP1, AVL9, AXL, B2M, B3GALT4, B3GAT2, B3GNT3, B4GALNT3, B4GALT7, BAALC, BAALC-AS2, BACE1,
BACH2, BAG4, BAG5, BANF1, BAP1, BAZ2B, BBS2, BCAS2, BCAS3, BCCIP, BCDIN3D, BCL10, BCL7A, BCL7B, BCLAF3, BCO2, BDKRB2, BDNF-AS, BDP1, BEND6, BEX2, BFAR, BHLHE40, BHLHE41, BHMT,
BICD1, BICDL1, BICDL3P, BIRC2, BLM, BLOC1S4, BLOC1S6, BLTP2, BLVRB, BMAL2, BMP15, BMS1, BMS1P4, BNIP1, BOD1L1, BOLA3, BOLA3-DT, BORCS8, BORCS8-MEF2B, BPESC1, BPIFB3, BRCC3, BRD1, BRD10, BRD9,
BRF1, BRICD5, BRMS1, BROX, BRWD1, BRWD1-AS1, BSN, BSN-DT, BSX, BTBD1, BTBD17, BTBD7, BTF3, BTF3L4, BTRC, BYSL, BZW1, C11orf16, C11ORF48, C11orf96, C12orf43, C12orf60, C14orf119, C14orf180, C15orf40,
C16orf46, C16orf82, C16orf86, C17orf100, C18orf32, C19orf33, C19orf73, C1orf122, C1orf198, C1orf21, C1orf52, C1QL1, C1QL4, C1QTNF2, C1QTNF3, C1QTNF4, C21orf58, C21orf91, C22orf15, C2orf76, C4orf33, C4orf46, C5orf34, C6orf120, C6orf62,
C8orf33, C8orf44, C8orf44-SGK3, C8orf82, CA14, CA5B, CA5BP1, CA7, CABP7, CACNA1H, CACNA2D4, CACNB4, CACNG3, CACNG6, CACTIN, CAGE1, CALB2, CALCA, CALR, CAMK2N1, CAMK2N2, CAMKV, CAMSAP2, CAMSAP3, CANT1,
CAP1, CAPN10, CAPN13, CAPN14, CAPN3, CAPNS1, CARMIL1, CARMN, CARTPT, CASK, CASP3, CASQ1, CASS4, CAST, CASTOR1, CAT, CATSPER2P1, CATSPERD, CATSPERQ, CAV2, CAVIN3, CBFA2T2, CBR3, CBX2, CBX3,
CBX3P2, CBX5, CC2D2A, CCDC107, CCDC127, CCDC138, CCDC142, CCDC149, CCDC157, CCDC160, CCDC18, CCDC197, CCDC28A, CCDC28B, CCDC3, CCDC33, CCDC43, CCDC47, CCDC59, CCDC66, CCDC71L, CCDC74B, CCDC77, CCDC8, CCDC82,
CCDC85B, CCDC86, CCDC90B, CCIN, CCKBR, CCL16, CCL23, CCM2, CCN1, CCN4, CCN5, CCNB1IP1, CCNC, CCNDBP1, CCNF, CCNG1, CCNL2, CCR2, CCT2, CCT3, CCT8, CD151, CD160, CD164, CD2BP2,
CD55, CD59, CD63, CD68, CD72, CD8A, CDAN1, CDC14B, CDC16, CDC23, CDC26, CDC27, CDC34, CDC42EP2, CDC6, CDC73, CDCA3, CDCA7L, CDH15, CDH22, CDH24, CDH4, CDHR2, CDK12, CDK16,
CDK17, CDK19, CDK2AP2, CDK5R1, CDK5R2, CDK5RAP1, CDKL5, CDKN1B, CDKN2AIP, CDKN2C, CDON, CDR2, CDR2L, CDS2, CDV3, CEACAM3, CEACAM4, CEACAM5, CEACAM8, CEBPE, CEBPZ, CECR2, CECR3, CELF3, CELSR3,
CENATAC, CENPB, CENPK, CENPL, CENPN, CENPQ, CENPT, CENPV, CENPW, CEP120, CEP131, CEP164, CEP170, CEP290, CEP350, CEP43, CEP44, CEP55, CEP57L1, CEP70, CEP76, CERS1, CERS4, CERT1, CETN3,
CFAP100, CFAP144, CFAP206, CFAP221, CFAP276, CFAP410, CFAP57, CFI, CFL1, CFL1P1, CFP, CGNL1, CHAC1, CHAC2, CHAD, CHAF1A, CHAMP1, CHCHD1, CHCHD2, CHD1, CHD2, CHD4, CHD6, CHEK1, CHEK2P2,
CHKA, CHLSN, CHMP1A, CHMP1B, CHMP6, CHRNA10, CHRNA5, CHRNA7, CHST10, CHST12, CHST4, CHST5, CHSY1, CHTF18, CIAO1, CIBAR1, CIBAR1-DT, CIC, CIDEA, CIMAP1D, CIMAP3, CINP, CISD2, CITED2, CKAP4,
CKS1B, CLCN5, CLCNKA, CLDN2, CLDND1, CLEC4F, CLIP1, CLIP4, CLK1, CLK2, CLK4, CLN6, CLOCK, CLP1, CLPTM1, CLPX, CLSTN3, CLTB, CLU, CLXN, CMC2, CMC4, CMKLR1, CMTM5, CMTM7,
CNDP1, CNGA3, CNIH1, CNIH2, CNIH4, CNKSR1, CNKSR3, CNN2, CNNM4, CNOT1, CNOT10, CNOT11, CNOT12, CNOT6L, CNOT7, CNOT8, CNPY4, CNR1, CNST, CNTFR, CNTNAP2, CNTROB, COA1, COA4, COA5,
COASY, COG1, COG3, COG4, COIL, COL15A1, COL1A2, COL4A5, COL4A6, COL6A1, COL7A1, COL9A3, COLEC11, COMMD10, COMMD3, COMMD3-BMI1, COMMD5, COPB2, COPE, COPRS, COPS2, COPS3, COPS4, COPS9, COQ10B,
COQ2, COQ8B, CORO6, COX11, COX14, COX5A, COX6A1, COX6B1, COX7A2, COX7B, COXFA4, CPA4, CPA5, CPD, CPEB3, CPEB4, CPNE4, CPPED1, CPSF1, CPSF4, CPTP, CR1L, CRACR2B, CRAMP1, CRB3,
CRCP, CREB3L3, CREB5, CREG1, CRH, CRIP2, CRIPT, CRISPLD2, CRK, CRLF1, CRLS1, CRTC2, CRX, CRY1, CRY2, CRYBA2, CS, CSKMT, CSNK1E, CSNK1G1, CSNK1G2, CSNK1G2-AS1, CSPG5, CSPP1, CSRNP2,
CSRP2, CST11, CST6, CST9, CSTF2T, CTR9, CTSH, CTSZ, CWC25, CX3CL1, CXADR, CXorf38, CYB561D2, CYB5R3, CYB5R4, CYBA, CYC1, CYCS, CYP1A1, CYP39A1, CYP3A5, CYP4F12, CYP4F22, CYP4F24P, CYRIA,
CYRIB, CYS1, CYTH2, DAAM1, DACT3, DAGLB, DAO, DAPK3, DARS2, DAZAP2, DBI, DBNDD1, DBP, DBT, DBX1, DCAF1, DCAF13, DCAF15, DCAF16, DCAF6, DCAKD, DCANP1, DCBLD1, DCD, DCLRE1C,
DCP1A, DCTN6, DCTPP1, DCUN1D1, DCUN1D2, DCUN1D5, DCXR, DDA1, DDAH2, DDB1, DDB2, DDHD1, DDHD2, DDI2, DDIT3, DDIT4, DDO, DDOST, DDX1, DDX10, DDX17, DDX19A, DDX20, DDX23, DDX28,
DDX42, DDX49, DDX50, DDX52, DDX56, DDX6, DEFB1, DEFB121, DEFB136, DEGS1, DENND11, DENND1A, DENND2C, DENND4B, DENND5A, DEPDC4, DERL1, DESI1, DFFA, DGKE, DGKG, DHDDS, DHPS, DHX35, DHX9,
DIABLO, DIMT1, DIP2B, DISC1, DISP3, DKFZP434J0226, DLEU7, DLGAP5, DLL4, DLST, DLX3, DLX4, DLX5, DLX6-AS1, DMAC2L, DMPK, DMWD, DNA2, DNAAF1, DNAAF19, DNAAF3, DNAI2, DNAJA1, DNAJA2, DNAJA3,
DNAJB14, DNAJB9, DNAJC1, DNAJC10, DNAJC16, DNAJC18, DNAJC25, DNAJC25-GNG10, DNAJC5, DNAJC8, DNASE1, DNASE1L3, DNMT1, DNMT3L, DNTTIP2, DOC2GP, DOCK11, DOCK3, DOCK4, DOCK5, DOCK9, DOK4, DPF2, DPH1, DPH3,
DPH7, DPM1, DPP8, DPY30, DPYSL2, DQX1, DRAM1, DRC10, DRC9, DSCC1, DSE, DTNBP1, DTX1, DTX4, DUS1L, DUS2, DUS3L, DUSP1, DUSP11, DUSP12, DUSP14, DUSP19, DUSP22, DUSP26, DVL3,
DYNC1H1, DYNC1LI2, DYNLT2, DYNLT4, DYRK1B, DYRK3, E4F1, EAPP, EBAG9, EBF4, EBNA1BP2, EBP, ECD, ECI1, ECM1, ECRG4, EDC4, EDEM1, EDEM3, EEA1, EEF1G, EEIG2, EFCC1, EFL1, EFNA4,
EFNB3, EFTUD2, EGFL6, EHBP1, EHMT1, EI24, EID1, EID2, EID2B, EIF1AD, EIF1AX, EIF2AK3, EIF2B1, EIF2B3, EIF3A, EIF3D, EIF3K, EIF3L, EIF4A3, EIF5A2, EIF6, EIPR1, ELAPOR1, ELF2, ELFN2,
ELL2, ELOA2, ELOF1, ELOVL2, ELOVL7, ELP1, ELP3, ELP4, EMC1, EMC10, EMC2, EMC4, EMC6, EME1, EME2, EMG1, EMILIN2, EMILIN3, EML6, EMP1, EMSY, EMX2, ENC1, ENDOD1, ENDOU,
ENKD1, ENSA, EOLA1, EOLA2, EP400, EPB41L5, EPC1, EPHB4, EPHX1, EPN3, EPPIN, EPPIN-WFDC6, EPRS1, EPS15L1, ERAL1, ERCC1, ERCC2, ERCC6L, ERCC6L2, ERCC6L2-AS1, ERCC8, ERGIC2, ERGIC3, ERH, ERI1,
ERICH5, ERLEC1, ERMAP, ERMARD, ERN1, ERO1B, ERP44, ERRFI1, ERVMER34-1, ESCO1, ESM1, ESPNP, ESRRA, ESYT1, ETFB, ETFDH, EVI5L, EVX1, EXO1, EXOC2, EXOC6B, EXOSC5, EXOSC6, EXPH5, EXTL2,
EYA3, EZH1, F11R, F2RL1, FA2H, FAAP100, FABP1, FAF1, FAF2, FAHD1, FAM107A, FAM107B, FAM133B, FAM149B1, FAM169BP, FAM178B, FAM186B, FAM20C, FAM216A, FAM222B, FAM3A, FAM3C, FAM53C, FAM76B, FAM81A,
FAM91A1, FANCG, FANCM, FAR1, FARP1, FARP2, FARS2, FARSA, FASTKD4, FASTKD5, FAT2, FAU, FAXC, FBN3, FBP1, FBRS, FBXL14, FBXL19, FBXL19-AS1, FBXL20, FBXL3, FBXL6, FBXL8, FBXO16, FBXO24,
FBXO28, FBXO3, FBXO34, FBXO46, FBXO5, FBXO8, FBXW9, FCER2, FCHO2, FCHSD2, FDX1, FDX2, FEM1A, FERMT2, FERRY3, FFAR1, FGF1, FGF5, FGF8, FGF9, FGFR1, FGFR1OP2, FHIP1A, FIGNL1, FIGNL2,
FIP1L1, FITM2, FKBP1B, FKBP3, FKBP8, FKRP, FLCN, FLJ16779, FLJ36000, FLJ36777, FLJ41941, FLJ42393, FLT1, FLT3, FLVCR1, FLVCR1-DT, FMN1, FN3KRP, FNBP1L, FNBP4, FNDC5, FNTA, FOS, FOXJ1, FOXJ2,
FOXJ3, FOXL2, FOXL2NB, FOXN2, FOXO1, FOXS1, FRAS1, FREM3, FRG1, FRG1BP, FRMD7, FRYL, FRZB, FST, FTL, FUNDC2, FUT2BP, FUT6, FXR2, FXYD1, FXYD5, FXYD7, FYTTD1, FZD3, FZD8,
G6PC3, GAB3, GABARAPL2, GADD45B, GADD45G, GADD45GIP1, GALK2, GALNS, GALNT18, GALNT9, GALT, GANAB, GANC, GAPDH, GAREM1, GARIN1A, GARIN1B, GARIN5A, GART, GASK1B, GATA2, GATA6, GBF1, GCC2, GCDH,
GCKR, GDAP1L1, GDF1, GFER, GFM2, GFPT2, GFRA3, GGA3, GGCT, GGH, GHRH, GHRLOS, GHSR, GID4, GIGYF1, GIMAP4, GIMAP8, GINM1, GINS4, GIT1, GJA10, GJA3, GJB1, GJC1, GLE1,
GLRA3, GLRX2, GLRX3, GLRX5, GLS2, GLT8D2, GMPR, GNAO1-AS1, GNB2, GNB3, GNG10, GNG12, GNG8, GNPNAT1, GNPTG, GNRH1, GNRHR2, GOLGA7, GOLGA8A, GOLGA8B, GOLGB1, GOLIM4, GOLM2, GOLT1B, GON7,
GOPC, GOSR2, GOT1, GOT2, GP2, GPAT3, GPATCH1, GPATCH11, GPATCH2L, GPATCH3, GPATCH8, GPC2, GPC3, GPHA2, GPM6B, GPN2, GPN3, GPR101, GPR137C, GPR139, GPR146, GPR148, GPR151, GPR161, GPR173,
GPR179, GPR37L1, GPR39, GPR50, GPR52, GPR55, GPR78, GPRIN1, GPS1, GPS2, GPT2, GRAMD2A, GRB2, GRHL1, GRM1, GRM8, GRN, GRPEL1, GRPR, GRWD1, GSDME, GSG1, GSR, GSTCD, GSTK1,
GSTP1, GSTZ1, GTF2B, GTF2F1, GTF2F2, GTF2H3, GTF2I, GTF3C1, GTF3C2, GTPBP1, GTPBP10, GTPBP4, GTSF1, GUCY1B2, GUSB, GXYLT1, GYS1, GZF1, H1-10, H1-10-AS1, H1-2, H2AC11, H2AC13, H2AC15, H2AC17,
H2AC19, H2AC20, H2AC21, H2AC25, H2AC4, H2AC7, H2AC8, H2AX, H2BC11, H2BC13, H2BC15, H2BC17, H2BC21, H2BC26, H2BC7, H2BC8, H3C10, H3C12, H3C2, H3C4, H4C11, H4C12, H4C2, H4C4, H4C5,
H4C8, H4C9, HABP4, HAGH, HAO2, HARBI1, HASPIN, HAUS2, HAUS6, HAUS8, HBBP1, HBE1, HBEGF, HBG1, HBG2, HBP1, HBQ1, HBS1L, HCAR1, HCFC1, HCFC2, HCG26, HCN3, HDAC1, HDAC6,
HDAC8, HDDC3, HDGFL2, HDHD3, HEATR3, HEATR5B, HEATR6, HEBP1, HECTD1, HECTD3, HECTD4, HEG1, HELB, HELQ, HELZ, HELZ2, HEPH, HERC1, HERC3, HERC4, HERPUD1, HES1, HES6, HES7, HEXB,
HEXD, HEY1, HHEX, HHIPL1, HID1, HIF1A, HIF1A-AS2, HIGD2A, HILPDA, HINFP, HIPK1, HIPK3, HIVEP1, HIVEP3, HLA-E, HMG20B, HMGB1, HMGN2, HMGXB4, HMMR, HNF1A-AS1, HNRNPA1, HNRNPA1P10, HNRNPA2B1, HNRNPU,
HOMER3, HOPX, HOXA6, HOXB13, HOXB6, HOXC11, HOXD13, HOXD9, HP1BP3, HPD, HPF1, HRAS, HS3ST4, HSBP1, HSD11B1, HSD17B2, HSD17B4, HSDL1, HSDL2, HSF2, HSP90AA1, HSPA13, HSPA1L, HSPD1, HSPE1,
HSPE1-MOB4, HSPH1, HTATSF1, HTR2A, HTR6, HTR7P1, HTRA2, HYCC2, HYOU1, HYPK, IBA57, IBTK, ICAM4, ID1, ID2, IDE, IDI1, IER3, IER5, IFITM1, IFNGR1, IFT46, IGDCC4, IGF2BP2-AS1, IGFBP1,
IGIP, IGSF3, IK, IKBIP, IKBKG, IKZF5, IL10RA, IL12B, IL13RA1, IL17D, IL1RAPL2, IL20, IL21, IL21R, IL4R, IL6R, IL6ST, ILDR2, ILF2, ILF3, ILK, ILKAP, IMMP1L, IMPA2, IMPACT,
IMPDH2, INAFM1, ING1, ING2, ING3, ING5, INKA2, INO80, INO80B, INO80B-WBP1, INO80C, INSM2, INSR, INTS1, INTS11, INTS12, INTS13, INTS5, INTS8, INVS, IPO11, IPO8, IQCH, IQCN, IRAG1-AS1,
IRAK4, IRF2BP2, IRF6, ISCA2, ISCU, ISG20L2, ISL2, ISY1, ISY1-RAB43, ITGAX, ITGB4, ITIH5, ITLN2, ITPKC, ITPR2, IYD, IZUMO4, JAK1, JKAMP, JMJD1C, JMJD6, JPH2, JPT1, JPT2, JPX,
JRKL, JUNB, KANSL2, KARS1, KAT2B, KAT5, KAT6B, KAT7, KAT8, KATNA1, KATNBL1, KBTBD13, KBTBD4, KCNC3, KCNC4, KCND1, KCNE1, KCNG3, KCNH1, KCNH2, KCNH4, KCNJ14, KCNK15, KCNMB1, KCNMB4,
KCNQ1OT1, KCNRG, KCNS1, KCTD10, KCTD13, KCTD2, KDF1, KDM2A, KDM3B, KDM4A, KDM5A, KDM6A, KDSR, KIAA0319, KIAA0319L, KIAA0586, KIAA0825, KIAA1328, KIAA1549, KIF13A, KIF20B, KIF26B, KIF2C, KIF5C, KIRREL2,
KISS1, KIT, KLC1, KLC2, KLC3, KLF10, KLF15, KLF2, KLF8, KLHDC10, KLHDC2, KLHDC3, KLHL2, KLHL20, KLHL28, KLHL3, KLHL36, KLHL38, KLHL4, KLK10, KLK3, KLK4, KLLN, KNCN, KNL1,
KNSTRN, KNTC1, KPNA1, KPNA2, KPNA4, KRABD4, KRIT1, KRR1, KRT18, KRT19P2, KRT222, KRT6A, KRT76, KRT8, KRT82, KRT86, KRT8P41, KRTAP16-1, KRTAP5-2, KRTAP5-3, KRTCAP2, KTI12, KYAT3, L2HGDH, L3HYPDH,
L3MBTL1, LACRT, LACTB2, LAGE3, LAMA3, LAMB3, LAMC1, LARP1, LARP1B, LARP7, LCK, LCORL, LCP2, LDHA, LDLR, LDLRAP1, LEAP2, LEMD1, LEO1, LETMD1, LFNG, LGI3, LGI4, LGR6, LHB,
LHFPL4, LHX4, LHX6, LIG1, LIG4, LILRA4, LILRB2, LILRB4, LILRB5, LIMK1, LIN28A, LIN7C, LINC00051, LINC00111, LINC00222, LINC00229, LINC00242, LINC00299, LINC00312, LINC00324, LINC00469, LINC00526, LINC00852, LINC01465, LINC01548,
LINC01600, LINC01618, LINC02210, LINC02908, LINS1, LIPG, LIPT1, LITAF, LIX1L, LLPH, LMAN1, LMAN2L, LMBR1, LMBR1L, LMLN, LMNB2, LMTK1, LMTK3, LNP1, LOC100126784, LOC100128239, LOC100128531, LOC100129027, LOC100129316, LOC100130987,
LOC100132356, LOC100133286, LOC100287632, LOC100287792, LOC100287944, LOC100288846, LOC100288974, LOC100289230, LOC100506083, LOC100506207, LOC100506388, LOC100506548, LOC100506585, LOC100507217, LOC100507250, LOC100507373, LOC100507462, LOC148413, LOC148696, LOC150776, LOC220729, LOC253573, LOC283070, LOC284837, LOC284933,
LOC285626, LOC286083, LOC286114, LOC286190, LOC338963, LOC389033, LOC389247, LOC400620, LOC440700, LOC493754, LOC643770, LOC645166, LOC646214, LOC646626, LOC646903, LOC727896, LOC729506, LOC729603, LOC729911, LONP1, LONP2, LONRF1, LOXHD1, LOXL1, LOXL3,
LOXL4, LPA, LPIN2, LPIN3, LPL, LRAT, LRBA, LRCH4, LRIG2, LRP4, LRP6, LRRC24, LRRC26, LRRC32, LRRC40, LRRC46, LRRC55, LRRC57, LRRC70, LRRC8B, LRRC8C, LRRC8C-DT, LRRC8D, LRRFIP1, LRRK1,
LRRTM1, LRRTM2, LSG1, LSM1, LSM12, LSM5, LSM7, LSR, LTN1, LUC7L, LUC7L3, LURAP1, LUZP1, LYAR, LYPD3, LYPLA2, LYPLAL1, LYRM4, LYSMD1, LYSMD3, LZTS1, M6PR, MACO1, MAD1L1, MAF1,
MAFG, MAFG-AS1, MAGEA1, MAGEA11, MAGI3, MAIP1, MAK, MAL, MAN1A2, MAN2A1, MAN2B1, MAN2C1, MANBA, MAP1B, MAP1S, MAP2K2, MAP2K5, MAP2K7, MAP3K12, MAP3K20, MAP3K3, MAP4K2, MAPK6, MAPK9, MAPKAPK5,
MAPKAPK5-AS1, MAPRE1, MARCHF4, MARCHF5, MARCHF8, MARCO, MARK3, MARS1, MASP1, MAST1, MAST2, MASTL, MATCAP1, MATCAP2, MATN2, MATN4, MBD1, MBD3, MBD6, MBLAC2, MBTD1, MC2R, MC5R, MCAM, MCM10,
MCM3AP, MCM4, MCMBP, MCTS1, MCUB, MDM2, MDS2, ME3, MEA1, MED1, MED12L, MED13, MED17, MED20, MED28, MED30, MED31, MED4, MEF2A, MEF2B, MEGF6, MEIS3, MELTF, MEOX1, MESTIT1,
METTL14, METTL17, METTL23, METTL25, METTL25B, METTL26, METTL4, METTL5, MEX3B, MEX3D, MFAP1, MFAP2, MFN1, MFSD11, MFSD8, MGA, MGAT2, MGAT4A, MGC12916, MGRN1, MIA3, MICAL2, MICU1, MICU2, MIDEAS,
MIF, MIMS2, MINDY2, MIPEP, MIR1205, MIR1227, MIR1234, MIR1238, MIR124-1, MIR1248, MIR1249, MIR1258, MIR125A, MIR1276, MIR1282, MIR129-1, MIR1304, MIR1307, MIR1322, MIR1324, MIR133A1, MIR138-2, MIR140, MIR142, MIR144,
MIR146B, MIR150, MIR1538, MIR1539, MIR181A2, MIR181B2, MIR1827, MIR184, MIR1914, MIR193B, MIR208B, MIR21, MIR211, MIR2114, MIR22, MIR223, MIR23AHG, MIR24-2, MIR26B, MIR29C, MIR301A, MIR30C1, MIR30E, MIR3131, MIR3136,
MIR3155A, MIR3155B, MIR3165, MIR3173, MIR3183, MIR3184, MIR3186, MIR3193, MIR3196, MIR3198-1, MIR3609, MIR3613, MIR3616, MIR3621, MIR3648-1, MIR3654, MIR3655, MIR365A, MIR3678, MIR3687-1, MIR374B, MIR374C, MIR3913-1, MIR3913-2, MIR3939,
MIR3940, MIR421, MIR423, MIR424, MIR425, MIR4257, MIR4261, MIR4273, MIR4284, MIR4289, MIR4291, MIR4306, MIR4323, MIR4426, MIR4427, MIR4434, MIR4458, MIR4461, MIR4468, MIR4486, MIR4493, MIR4515, MIR4517, MIR451A, MIR451B,
MIR4521, MIR4530, MIR4532, MIR4638, MIR4639, MIR4649, MIR4657, MIR4658, MIR4665, MIR4667, MIR4686, MIR4687, MIR4690, MIR4694, MIR4700, MIR4713, MIR4720, MIR4724, MIR4727, MIR4732, MIR4741, MIR4752, MIR4754, MIR4755, MIR4769
